Pathway: Neddylation
Species: Rattus norvegicus
Database: Reactome, Enrichment Map gene sets
Identifier: 10186587
Note: members projected from human orthologs

Genes (211):
Adrm1, Ankrd9, Asb1, Asb11, Asb12, Asb13, Asb14, Asb15, Asb16, Asb17, Asb18, Asb4, Asb5, Asb6, Asb7, Asb8, Asb9, Birc5, Btbd1, Btbd6, Btrc, Cand1, Ccdc22, Ccdc8, Ccnf,
Cish, Commd1, Commd10, Commd2, Commd3, Commd4, Commd5, Commd6, Commd7, Commd8, Commd9, Cop1, Cops2, Cops3, Cops4, Cops5, Cops6, Cops7a, Cops7b, Cops8, Cul1, Cul2, Cul3, Cul4a, Cul4b,
Cul5, Cul7, Cul9, Dcaf10, Dcaf11, Dcaf13, Dcaf17, Dcaf4, Dcaf5, Dcaf6, Dcaf7, Dcaf8, Dcun1d1, Dcun1d2, Dcun1d3, Dcun1d4, Dcun1d5, Dda1, Ddb1, Ddb2, Dtl, Elob, Eloc, Epas1, Fbxl15,
Fbxl16, Fbxl18, Fbxl19, Fbxl21, Fbxl3, Fbxl4, Fbxl5, Fbxl7, Fbxo10, Fbxo11, Fbxo15, Fbxo17, Fbxo2, Fbxo21, Fbxo22, Fbxo27, Fbxo30, Fbxo31, Fbxo32, Fbxo4, Fbxo40, Fbxo41, Fbxo44, Fbxo6, Fbxo7,
Fbxo9, Fbxw10, Fbxw11, Fbxw17, Fbxw2, Fbxw4, Fbxw5, Fbxw7, Fbxw8, Fbxw9, Fem1a, Fem1b, Fem1c, Gan, Gps1, Hif1a, Hif3a, Kbtbd7, Kbtbd8, Kctd6, Kctd7, Keap1, Klhl11, Klhl13, Klhl2,
Klhl20, Klhl21, Klhl22, Klhl25, Klhl3, Klhl41, Klhl5, Lmo7, Lrr1, Lrrc41, Mul1, Nae1, Nedd8, Neurl2, Nfe2l2, Nploc4, Nub1, Obsl1, Psma1, Psma2, Psma3, Psma4, Psma5, Psma6, Psma7,
Psmb1, Psmb2, Psmb3, Psmb4, Psmb5, Psmb6, Psmb6l1, Psmb7, Psmc1, Psmc2, Psmc3, Psmc4, Psmc5, Psmc6, Psmd1, Psmd11, Psmd12, Psmd13, Psmd14, Psmd2, Psmd3, Psmd6, Psmd7, Psmd8, Rbbp5,
Rbbp7, Rbx1, Rnf7, Rps27a, Senp8, Skp1, Skp2, Socs2, Socs3, Socs5, Socs6, Spsb1, Spsb2, Spsb3, Spsb4, Tulp4, Uba3, Ubb, Ubbl1, Ubc, Ubd, Ube2d1, Ube2d2, Ube2d3, Ube2f,
Ube2m, Ubxn7, Uchl3, Ufd1, Vcp, Vhl, Wdr5, Wdtc1, Wsb1, Wsb2, Zbtb16
